# Alkaloid derivative 4

Organism: Homo sapiens
Source: Probes & Drugs

Targets (4):
- CYP2C9 (cytochrome P450 family 2 subfamily C member 9): biochemical pActivity 5.5
- TSHR (thyroid stimulating hormone receptor): biochemical pActivity 5.5
- CYP3A4 (cytochrome P450 family 3 subfamily A member 4): biochemical pActivity 5.5
- CYP2D6 (cytochrome P450 family 2 subfamily D member 6 (gene/pseudogene)): biochemical pActivity 6.5
